peroxidase activity
Candida tropicalis MYA-3404, Gene Ontology annotations

Catalysis of the reaction: a reduced substrate + ROOH = an oxidized substrate + ROH + H2O.

Identifier: GO:0004601
Synonyms: peroxidase reaction
Parent terms: is a antioxidant activity; is a oxidoreductase activity, acting on peroxide as acceptor
Child terms with annotated genes: catalase activity (1); glutathione peroxidase activity (5); peroxiredoxin activity (3)
Aspect: molecular function
Evidence codes: IEA electronic annotation

Genes annotated directly (2):
- CTRG_02435 (cytochrome c peroxidase, mitochondrial precursor): enables, IEA
- CTRG_02427 (cytochrome c peroxidase, mitochondrial precursor): enables, IEA

Further genes annotated to more specific terms (9):
CAT1, PRX1, CTRG_02947, CTRG_02980, GPX3, CTRG_02226, CTRG_02948, CTRG_02946, CTRG_03459
